TG(24:0/18:3(6Z,9Z,12Z)/20:4(8Z,11Z,14Z,17Z))
Homo sapiens, Harmonizome dataset HMDB Metabolites of Enzymes

Link: http://www.hmdb.ca/metabolites/HMDB47408
Set type: metabolite
Association: protein-metabolite associations by manual literature curation
Measurement: association by literature curation

Genes (34):
- PNLIPRP2 (pancreatic lipase related protein 2 (gene/pseudogene))
- P4HB (prolyl 4-hydroxylase subunit beta)
- CPT2 (carnitine palmitoyltransferase 2)
- CEL (carboxyl ester lipase)
- CPT1B (carnitine palmitoyltransferase 1B)
- CD36 (CD36 molecule (CD36 blood group))
- DGAT2 (diacylglycerol O-acyltransferase 2)
- MTTP (microsomal triglyceride transfer protein)
- CPT1A (carnitine palmitoyltransferase 1A)
- APOC3 (apolipoprotein C3)
- LIPA (lipase A, lysosomal acid type)
- LIPC (lipase C, hepatic type)
- MOGAT1 (monoacylglycerol O-acyltransferase 1)
- LIPG (lipase G, endothelial type)
- CES1 (carboxylesterase 1)
- APOB (apolipoprotein B)
- CETP (cholesteryl ester transfer protein)
- PLB1 (phospholipase B1)
- APOA5 (apolipoprotein A5)
- PNLIP (pancreatic lipase)
- MOGAT2 (monoacylglycerol O-acyltransferase 2)
- LIPE (lipase E, hormone sensitive type)
- APOE (apolipoprotein E)
- APOA1 (apolipoprotein A1)
- MOGAT3 (monoacylglycerol O-acyltransferase 3)
- SLC27A1 (solute carrier family 27 member 1)
- LIPF (lipase F, gastric type)
- PNLIPRP1 (pancreatic lipase related protein 1)
- DGAT1 (diacylglycerol O-acyltransferase 1)
- PNPLA3 (patatin like domain 3, 1-acylglycerol-3-phosphate O-acyltransferase)
- MGLL (monoglyceride lipase)
- APOA4 (apolipoprotein A4)
- LPL (lipoprotein lipase)
- PNPLA4 (patatin like domain 4, phospholipase and triacylglycerol lipase)
